# Toll Like Receptor 5 (TLR5) Cascade

Organism: Homo sapiens
Source: Harmonizome dataset Reactome Pathways 2014
Set type: pathway

Genes (85):
AGER, APP, ATF1, ATF2, CDK1, CHUK, CREB1, DHX9, DUSP3, DUSP4, DUSP6, DUSP7, ECSIT, ELK1, FOS, HMGB1, IKBKB, IKBKG, IL6, IL6R, IL6ST, IRAK1, IRAK2, IRAK4, JAK1,
JAK2, JUN, MAP2K1, MAP2K2, MAP2K3, MAP2K4, MAP2K6, MAP2K7, MAP3K1, MAP3K7, MAPK1, MAPK10, MAPK11, MAPK14, MAPK3, MAPK7, MAPK8, MAPK9, MAPKAPK2, MAPKAPK3, MEF2A, MEF2C, MYD88, NFKB1, NFKB2,
NFKBIA, NFKBIB, NOD1, NOD2, PELI1, PELI2, PELI3, PPP2CA, PPP2CB, PPP2R1A, PPP2R1B, PPP2R5D, PTPN11, RELA, RIPK2, RPS27A, RPS6KA1, RPS6KA2, RPS6KA3, RPS6KA5, S100A12, S100B, SAA1, TAB1, TAB2,
TAB3, TLR10, TLR5, TRAF6, TYK2, UBA52, UBB, UBC, UBE2N, UBE2V1

Link: http://www.reactome.org/PathwayBrowser/#/R-HSA-168176
